# spermatogenic failure 53

Organism: Rattus norvegicus
Source: Rat Genome Database disease ontology annotations
Evidence codes: ISO sequence orthology

A spermatogenic failure characterized by infertility resulting from absence of oocyte activation and ultrastructural abnormalities of the sperm head that has material basis in homozygous or compound heterozygous mutation in the ACTL9 gene on chromosome 19p13.2.

Genes annotated directly (1):
- Actl9 (actin-like 9): ISO from OMIM; ISO from ClinVar PMID:25741868

Identifier: DOID:0112279
Synonyms: SPGF53
Parent terms: is a autosomal recessive disease; is a spermatogenic failure
